# mmu-miR-181b-5p (part 2 of 2)

Organism: Mus musculus
Source: DIANA-TarBase v9

Targets supported by HITS-CLIP, continued:
Ppp1cb, Mycbp2, Stat4, Zfp62, Atp1b2, Rbm34, Leprotl1, Elp1, Unc93b1, Slitrk1, Galm, Rnf146, Lims1, Kansl1, Kifap3, Nxf1, Hbegf, Rabgap1l, Hpn, Fpgt, Ddx60, Pde4d, Slc41a1, Anapc11, Pigc,
Cul5, Igf1r, Ccdc93, Zfp157, Strn3, Slc16a7, Arhgap27, Rbm39, Ncapg, Hmgcr, Brix1, Gramd4, Msl3, Asap1, Slc1a5, Rffl, P4ha2, Msn, Ibtk, Pcmt1, Rad50, Rnf181, Prpf8, Ethe1, Inpp5d,
Nmi, Agl, Parp9, Snrpc, Acbd3, Tead1, Lsm8, Gpn1, Ppm1d, Lrfn5, Llgl1, Acot10, Ap2s1, Eloa, Pqbp1, Scaper, Hk2, Dennd11, Blm, Osm, Arl1, Phlda1, Klf2, Tasor, Tubb6,
Zdhhc6, Gnao1, Usp46, Mcm4, Rpn2, Il33, 5031439G07Rik, Ythdc1, Zbtb37, AW146154, Gnai2, Ints10, Rpl15, Hs3st3b1, C4bp, Atf6, Amfr, Cdc34, Rab12, Mllt6, Clta, Pvr, Nckap1l, Ahsa2, Mphosph8,
Usp42, Or5v1b, Fbxo11, Usp3, Kifbp, Lin9, Jade3, Calhm2, Seh1l, 5730409E04Rik, Zyg11b, Myh10, Pign, Nckap1, Ubtf, Golga1, Larp4b, Eif2s1, Zfp869, Zfp930, Rspry1, Pfn2, Tbc1d4, Plpp1, Slk,
Ilrun, Rnf13, Spop, Bhlhe40, Shoc2, Nup42, Ttc7, Tor1aip2, Ccdc25, Slco1b2, Lsm1, Hif1a, Rnmt, Xab2, Mat2b, Axin2, Cyp2c29, Slc4a7, Vps33b, Dnajb2, Zfp266, Timp3, Rnf220, Prkar1a, Clic1,
Cmas, Wrn, Rab5a, Mier3, Pcgf5, Otud6b, Slc12a4, Slc15a4, Ubald1, Actr3, Agbl5, Napa, Zfp97, Shprh, Cct7, Kng1, Serinc5, Paip1, Prkar2a, Anxa1, Itfg1, Klf15, Gnl2, Alg14, Kank2,
Nmd3, Aco1, Naa38, E2f2, Rapgef4, Lonrf3, Etnk2, Ap1g1, Kif13b, Cyp4a10, Zfp758, Fam53b, Cep97, Hsd3b5, Csnk1g2, Arnt, Acap1, Krt16, Ankrd50, Psmf1, Mtmr12, Thumpd3, Timm9, Shcbp1, Foxk1,
Myc, Mia3, Nsun2, Pxk, Gpaa1, Thoc7, Dennd3, Uri1, Tnpo3, Tbc1d14, Actr2, Etv3, Mast4, Hdac4, Scarb2, Cish, Btbd7, Scyl2, Cyfip1, Bet1, Zfp273, Zfand3, Dicer1, Rad51b, Rel,
Map3k1, Ccdc186, Aebp2, Ccdc14, Fndc3a, Thada, Ubb, Tab2, Klhl24, Mal2, Suclg1, Atad1, Stat5a, Strbp, Nrp1, Arid5b, Itsn1, Scn1a, Znfx1, Slc7a2, Slc25a16, Rasgrp1, Prnp, Zhx1, Gys2,
Hps5, Fasl, Crlf2, Nipa2, Rbm14, N4bp1, Kbtbd2, Ap5m1, Mterf2, Tbl1xr1, Ctla4, Vps13d, Dcun1d1, Pcnt, Il6st, Wwtr1, Ube2k, Slc25a39, BC005537, Ybx3, Parp11, Ypel3, Stam2, Pigk, Arhgap19,
Aspdh, Gnaq, Utp14b, Ccdc167, Rock2, Actl6a, Zfp280d, Gna13, Glrx2, Lilrb4b, Zcchc24, Usp4, Cd274, Cstf3, Arpc1a, Egr2, Il2, Itih3, Nap1l5, Usp14, Decr1, Cpeb4, Cabin1, Bclaf1, Rfx7,
Mboat7, Cep85, Msl2, Cyp4a31, Ralb, Mims1, Dock1, Aspm, Eef1b2, G6pdx, Pgam5, Gm49339, Txn1, Ifih1, Sh2d2a, Maged1, Umps, Chd9, Tent4b, Nek1, Kcmf1, Dhdh, Dcp2, Pcif1, Prpf4b,
Ezh1, St3gal5, Dnajc13, Phf6, Edem3, Zfp825, Glcci1, Hook3, Notch2, Aggf1, Tap1, Gapvd1, Cdkl5, Ass1, Pip5k1b, Ppp1r8, Vps54, Ank2, Fxr1, Ptma, Rfx5, Pou2f2, Brd4, Psmc2, Ambra1,
Pxdc1, Tmed8, Gas7, Xpo1, Wdr37, Pigo, Smurf2, Slc15a5, Ankrd52, Naa30, Mfn2, Pak1ip1, Rab7b, Itm2a, Clu, Mink1, Nus1, Pip4p2, Psmc1, Ankib1, Hibadh, Rsbn1l, A430005L14Rik, Kif21b, Atp2a3,
Clint1, Dgka, Chst14, Kif1b, Arhgef12, Zfp943, Igf2bp3, Sp3, Ubr4, Aldh6a1, Rdh14, Zfp143, Plpp3, Dcaf11, Dpp8, Ilf3, Cux1, 1110004F10Rik, Gpnmb, Fos, Ldha, Neurl1b, Pomt2, Nono, Lman2,
B9d2, Smarcad1, Themis, Lcorl, Camk2g, Ercc4, Atp5f1a, Vdac2, Eml4, Retreg1, Zfp712, Abcb1b, Ifngr1, Zbtb1, Cfdp1, Tubgcp6, Atg9a, Zfp512b, Pik3cg, Magt1, Gramd2b, Zfp87, Garre1, Cct3, Mbp,
Heatr5a, Purb, Zfp39, Zfp790, Il10ra, Lxn, Drp2, Phkb, Ptpn7, Trim44, Ptdss1, Kdm6a, Atp11c, Smg6, Plcl2, Golph3l, Sec23b, Arap1, Rac2, Smad7, Pcbd1, Cflar, Nxpe3, Pum1, Fam114a2,
Tram2, Vldlr, Herc1, Mmd, Atad5, Etfbkmt, Ppp1r12b, Arid4b, Galnt7, Zfp101, Insr, Bcl6, Slc27a2, Rpn1, Cyrib, Aak1, Ankrd28, Calr, Helz2, Lsm14a, Arf3, C3, Tnrc18, Pex13, Cog4,
Zbtb34, Aldoa, Ier3, Zfp318, Ran, Nup50, Tnfrsf8, Lrrc58, Ppp1ca, Spag7, Cdk16, Tet1, Abcf2, Pigr, Adprs, Zfp944, Mtmr3, Anapc5, Dennd5a, Mzt2, C1galt1c1, Cited2, Rabl6, Tars3, Asns,
Szrd1, Slc10a2, Snrpd1, Serinc1, Orc4, Ctdspl2, Hsp90ab1, Xdh, Exoc6, Nup37, Tmem154, Cmtr2, Parp4, Marcks, Selenos, Gins1, Mad2l1, Ctdspl, Naa50, Ptprd, Cdc27, Usp16, Birc3, Ugt2b34, Pcdh9,
Usp19, Cd302, Cth, Dnajb9, Rbms2, Gng12, Dstyk, Nedd4l, Ntn1, B4galnt1, Tapbpl, Otud5, Atxn7, Myb, Tmem106a, Abhd6, Pkn2, Hsd17b4, Dhps, Ugt2a3, Ufd1, Atf7ip, Celf1, Pglyrp2, Cacul1,
Tbc1d15, Zdhhc15, Usp5, Zyx, Atp9b, Adgre1, Sptbn1, Hnrnpll, Arf5, Klhl26, Zfp26, Gch1, Ctc1, Primpol, Ppp1r3c, Eif4g2, Eif3k, 1700025G04Rik, Itpr2, Ipo4, Fam53c, Rab3a, Mapk8ip3, Irgm2, Aldh7a1,
Wdr76, Stip1, Zfp268, Wdr81, Sirt4, Cd72, Ppp3ca, Nsl1, Adh1, Epb41, Riox2, Cfi, Hmgcl, Srcap, Btaf1, Rora, 9530068E07Rik, Slc36a4, Dennd1b, Zfp175, Lrba, Ndst1, Raph1, Clk4, Ccnc,
Usp33, Abcg3, Tent5a, Casp8, Zfp263, Sptbn2, Ttc3, Gzmb, Oprl1, Bicc1, Hsph1, Nup98, Scarb1, Klhl15, R3hcc1l, Sgms1, Ddx3y, Lats1, Pip4k2c, Asph, Gmfb, Klf11, Lpcat1, Cnot6, Qtgal,
Ssr1, Hltf, Tcf20, Dck, Nipsnap2, Ar, Srsf7, Mttp, Ppp6r3, Derl2, Arid1a, Trip13, Atp6v1a, Eno3, Fnbp4, Mpzl2, Xrcc4, Npm1, Usp47, Hsd11b1, Mcm3, Rassf3, Cdon, Fancf, Ccdc88a,
Plbd2, Btbd3, Eif5, Fosl2, Myh9, Rere, Slc72a1, Irf4, Fem1b, Nsmce4a, Xpnpep3, Pim3, Cst7, Kmt2a, Cfhr2, Ehmt1, Pde5a, Nfxl1, Uhrf1, Iqgap2, Adam11, Uhrf2, Sh3gl1, Dusp7, Stat1,
Ddx52, Gabpb1, Nr4a1, Pnpla8, Kntc1, Mtfr1, Pygo1, Itgb2, Pou2f1, Cntrl, Smyd3, Vhl, Atg2b, Trib1, Klf7, Txnip, Rnf19b, Zfp292, Skic3, Hgs, Nefh, Pdia6, Zfp827, Tnrc6c, Nol9,
Brd7, Ralgapa2, Atg4d, Dock11, Sephs2, Miga2, Atxn1, Ddhd1, Lclat1, Foxm1, Crtc1, S100a4, Epc1, Prdm4, Dcaf8, Sap30, Bend4, Rnf128, Bard1, Pex26, Celf2, Hnf4a, Clpx, Pigg, Mgat2,
Zfp455, Dennd4a, Ube2g1, Impa1, Gon7, Adrb2, Tmtc4, Ptprk, Rgs1, Smc2, Zc3h7a, Ddi2, Sec24c, Sik3, Mthfd2, Nfkbie, Lsm2, Glul, Sh3pxd2b, Pygb, Dclre1b, Nacc2, Gcfc2, Inip, Itga5,
Crk, Rraga, Klkb1, Ppp4r1, Zdhhc9, Pi4k2b, Rab2a, Fyb1, Il4i1, Rtn1, Csk, Cpd, Palld, Tardbp, Zc3h7b, Nme7, Mnt, Pi4k2a, Zfp113, Pip4k2a, Tlk1, Csf2rb2, Pole, Wasl, Mxi1,
Vapa, Tbcel, Slc15a3, Slc30a7, Penk, Hnrnpul2, Cops2, Gtf3c1, Pdcl, Mapk3, Cdc37, Vkorc1l1, Ncan, Araf, Ms4a6c, Mkln1, Satb1, Itga4, Zfp36l1, Sec62, Nfatc1, Ttyh1, Zeb1, Jup, Mbd2,
Pla2g4a, Ltbp4, Znrf2, Pgrmc2, Amot, Nisch, Mylip, Uspl1, Etnk1, Ube4a, Fkbp5, Tbc1d1, Tgfbr1, Pcyt1a, Taf2, Gas2l3, Gria2, Fastkd5, Smchd1, Marveld2, Zfp362, Dars1, Cdca7l, Usp53, H2-K1,
Taok2, Trmt1l, Oxsm, Foxk2, Pura, Ndrg1, Vps8, Hnrnpul1, Capzb, Mex3b, Sfxn1, Dnajb14, Zfp58, Gatd3a, Coro1a, Stk17b, Tnfrsf21, Fndc3b, Fam43a, Psmd1, Chrna2, Crbn, Slc4a4, Nlgn3, Dhrs4,
Nup205, Lamc1, Srek1ip1, Ankrd13a, Phactr2, Trmt10c, Slc30a9, Znrf3, Elmo2, Mastl, Tent5c, Bin1, Zfp622, Klhl2, Dmxl1, Ppp1r3b, Armc10, Ak4, Mipep, Zbtb9, Paip2, Tmco6, 2610008E11Rik, Sqstm1, Ensa,
Camkk2, Dll4, Polr2a, Hmox2, Cdr2, Nsf, Samd9l, Slc25a4, Lmf1, Nucleolin, Chic1, Mios, Malt1, Tfb1m, Fbxl8, Apmap, Apex1, Gm5141, C6, Tax1bp1, Mideas, Gm35315, Dnajc5, Hnrnpl, Naa16,
Rpia, Rab3il1, Zfp317, Cox7b, Clmp, Dhx57, Slc7a1, Jade1, Pspc1, Zfc3h1, Rnaseh2b, Ak2, Ddx10, Ankfy1, Txndc5, Slc25a32, Alkbh5, Pemt, Acsl1, Trim59, Mapk1, Snap23, Hgf, Arln, Cep192,
Bcar1, Lrrc32, Ablim3, Papolg, Sart3, Gskip, Ppm1a, Caprin2, Uty, Mtmr1, Psme4, Fam133b, Zcchc2, Depdc1a, Cfap97, Zfp873, Plcxd2, Prlr, E2f5, Dvl3, Aqr, Sdcbp, Gbp5, Zfp606, Sema6d,
C8a, Polr2b, Ccnf, Aldh9a1, Cblb, Ccdc50, Plp1, Scd2, Plod1, Srrm2, Itih4, Slc25a24, Echdc1, Pi4ka, Rnf34, Pik3c2b, Ppp3cc, Lin7c, Pfkfb3, Zfp607b, Abcd3, Erbb3, Gcn1, Suco, Eaf1,
Elovl2, Spag9, Arl6ip1, Sacm1l, Slc61a1, Odf2l, Abcc1, Csnk1g3, Ap3b1, Emc1, U2surp, Zfand5, Zfp951, Kctd20, Syde2, Rnf19a, Ipcef1, Tenm3, Ptger4, Fermt2, Snn, Acer3, Gna12, Map2k7, Socs4,
4930523C07Rik, Rreb1, Zfp65, Tent4a, Pttg1ip, Mga, Foxred2, Col5a1, Naga, Smg7, Mki67, Stxbp3, Zmym6, Spacdr, Etv6, Yme1l1, Ubr2, Klhdc10, Mdfic, Yipf6, Setdb1, Repin1, Slc19a2, Dmwd, Ubash3b,
Akap19, Pip5k1a, Relch, Zfp442, Fto, Aqp4, Cnot4, Rrm2, Map2, Med12, Ripor2, Eif1a, Pibf1, Dcaf6, Ahcyl2, Rps14, Nr2c1, Sdad1, Itgb8, Kcnj2, Cfl2, Rad21, Cyria, Anapc7, Adcy5,
Vcpip1, Gdi1, Tmem39b, Dcun1d3, Wbp2, H4c14, Trappc10, Izumo1r, Slc12a2, Prim1, Ncoa6, Dnaja4, Brat1, Mat2a, Cyfip2, Kmt2d, Zcchc8, Cebpz, Ddit4, Dchs1, Cdc73, Cobll1, Paxip1, Zmym4, Galnt2,
St6galnac5, 1700123O20Rik, Elf4, Ptger2, Ythdf3, Dnajc7, Sacs, Slc38a4, Gars1, Zbtb44, Atp5mc3, Slco2b1, Kdm4a, Gabpb2, Nol4l, Gpr174, Ecpas, Entpd5, Pdlim5, Mbl2, Brdt, Pkhd1, C330018D20Rik, Rpain, Hnrnpm,
Alg2, Cep55, Cpne1, Srsf9, Arl5a, Sirt6, Sgk3, Ankhd1, Zfp36, Itpk1, Efl1, Tmem120a, Mbnl1, Hivep1, Zfp148, Jade2, Anp32e, Tbp, Lipg, Rps27l, Kif16b, Grin2b, Sgpl1, Slc25a13, Sf3a3,
H2-Eb1, Acox2, Agt, Zfp395, Rab11fip2, Ppig, Cdk8, Zfp407, Irf5, Kantr, Ptprb, Aldh2, Cdk6, Kmt2e, Tigd2, Cpn2, Stk35, Strn, Srp9, Man1a, Zpr1, Nasp, Il4ra, Skap1, Eftud2,
Tmem62, Parp14, Rps6ka3, Atp2a2, Rnf213, Nfib, Gigyf2, Zfp946, Prdx6, Pitpnc1, Luc7l3, Sugt1, Dok1, Tmem65, Xpr1, Arid4a, Afg3l2, Thoc1, Pam, Lamp2, Sec11a, Pcnp, Bola2, Ndc1, Cxadr,
Slc25a46, Prkca, Cnih4, Med23, Reck, Tgm2, Brd1, Gpx1, Nxn, Atxn10, Dedd, Zbtb33, Med22, Uqcrc2, Notum, Dmxl2, Stk25, Gga3, Dbr1, Cyp4f14, Cpsf6, Nabp1, Bltp1, Eif4b, Orc6,
Psat1, Pfkm, Abca1, Washc3, Nusap1, Zbtb11, Cnn3, Tlr7, Adam10, Slc39a8, Sbf1, Irf1, Ugt2b35, Zfp831, Gusb, Pcf11, Ifi47, Vegfa, Xpo6, Gpr146, Mettl22, C2cd2, Zfp180, Pgm1, Prrc2c,
Golph3, Ube4b, Mospd2, Nsg2, Dpysl2, Eef2k, Slc20a1, Oxr1, Zfx, Tmem170b, Washc4, Pck1, Ppa2, Ggnbp2, Ero1a, Cbln2, Elovl5, Nemf, Pals1, Psmg1, Sem1, Stbd1, Ctnnb1, Map3k12, Fh1,
Cct8, Wdr44, D16Ertd472e, Laptm5, Cyb5a, Stk11, Ranbp3, Ivns1abp, Zfp770, Sec24a, Brap, Eif3e, Dus2, Ccdc127, Chac1, Arl6ip6, Chka, Ssbp1, Pdhx, Tomm70a, Rhebl1, Nkap, Stim2, Socs2, Rbbp7,
Nceh1, Myzap, Upp2, Ntrk2, Scd1, Ipo11, Epcam, Ncoa2, Ice1, Ate1, Gpd1, Pot1a, Pdp2, Gja1, Rnh1, Mitf, Plec, Nrp2, Prrc2b, Sirt1, Zfand6, Usp48, Negr1, Fryl, Rdh13,
Tpm3, Nsmaf, Tada1, Kmt2c, Zfp512, Kif4, Klhl20, Bcor, Tmed9, Nipsnap1, Med1, Grm5, Samsn1, Clip1, Racgap1, Ankrd44, Cep170b, Rrbp1, Ybx2, S1pr3, Lamp1, Mettl5, Dnajc8, Dlg4, Myo5a,
Akr1c12, Igf2r, Slc25a36, Tubgcp5, Rps6ka5, Sash1, Ncaph2, Snx3, Hspa4l, Myo9a, Brpf1, Ipo5, Specc1l, Sdhb, Maml3, Zfp708, Maml2, Enpp4, Exoc8, Ezh2, Cmc4, AU040320, Slc16a12, Bmp2k, Scaf4,
Prkcd, Dhx35, Lrch3, Umad1, Tube1, Rcn1, Fam234b, Ncdn, R3hdm1, P4hb, Dst, Paxbp1, Scp2, Cnksr3, Ppp4r3b, Sf3b1, Stx12, Dcxr, Gpr18, Grsf1, Rilpl2, Capn10, Csf2, Tanc1, 2610021A01Rik,
Lnpep, Rgs10, Snx5, Rnd3, Ubr1, Wtap, H13, Prps1l3, Ppp3cb, Keg1, Micu3, Lrig2, Ywhab, Mrpl58, Slc35c1, Hgd, Gimap6, Nin, Cox14, Spry1, Dcp1a, Fah, Ank3, Fbxw11, Pfkfb2,
Phka2, Zbtb41, Tmx1, Esyt1, Ptbp2, Mfhas1, Cpeb2, Arrb2, Dner, Focad, Senp1, Zfp994, Asb1, Ell2, Fkbp15, Ormdl1, Ikzf1, Smim14, A130010J15Rik, Fam98a, Rc3h1, Hpf1, Traf6, Iars2, Ccdc88c,
Slc25a12, Btbd9, Plagl1, Nanos1, Ahcyl1, Top2b, Fyttd1, Zdhhc2, Adamts6, Akirin2, Klhdc2, Plk1, Ambp, Tmem19, Git1, Qki, Ccnt2, Cp, Cul1, St6gal1, Abhd13, Crebrf, Atp1b1, Maea, Cadm1,
Usp31, Arel1, Spcs3, Zfp763, Ppox, Rbfox2, Tnk2, Ube2d3, Gm49368, L1cam, Cdkn3, Ranbp10, Zfp959, Zfp719, Lsm14b, Flcn, Hps3, Il21, Zfp619, Ip6k2, Grn, Lrrk1, Ino80d, Cx3cr1, Rnf38,
Hint1, Xiap, Atp11b, Rbm27, Pias4, Zfp715, Nat8f1, Tbc1d17, Mtarc2, Fam168b, Wapl, Asnsd1, Piga, Clk3, Topbp1, Fbxo38, Fchsd2, Zfp141, Ghr, Ash2l, Gcsh, Kif1c, Rab10, Vsir, Bex3,
Ep300, Uap1, E2f8, Asap2, Pak1, Egfr, Acadl, Mdh1, Cggbp1, Zfp248, Ppp1r9a, Ankmy2, Plxna3, Zfp420, Son, Cacna1d, Tbc1d24, Mboat2, Tsn, Nup107, Prkaa2, Setd1b, Rasal1, Arpc2, Actr1b,
Ppp2r1b, Mcc, Tox, Gripap1, Trpm3, Det1, Sh2d3c, Qsox2, Trmt2a, Wsb1, Plekha1, Fbxo42, Ulk3, Armc8, Tmpo, Jazf1, Dpp4, Pds5a, Adnp, Ccdc141, Cog1, Eif3b, Acvr2b, Polr3d, Lonrf1,
Lmo4, Map1b, Lmtk2, Tgfbr2, Pygl, Slc16a1, Fhl2, Crem, Rfc1, Acsm5, Aqp9, Cdkn2c, Cacnb4, Cd164, Pola1, Ubxn7, Sfrp1, Cnot7, Ddx42, Tsr1, Tnfsf11, Riok1, Stc1, Kif23, Lasp1,
Map4, Dagla, Supt16, Prmt5, Cbfb, P2ry10, Gpatch2, Myo1c, Rprd1b, Kdm5c, Mlxipl, Erg28, Taok1, Bcl9l, Qtrt2, Eme2, Tns1, Depdc5, Fbxl19, Chchd4, Zmat2, Aff1, Wrap73, Pum2, Yy1,
Birc2, Msl1, Ctsl, Akr1c6, St3gal1, Cul3, Mex3c, Nrxn2, Brwd1, Fkbp4, Azin1, Usp8, Dram2, Irs2, Abhd18, Mctp1, Bbip1, Usp7, Haus6, Slfn5, Ireb2, Cdkn2aip, Mgat1, Wnk1, Mfsd6,
C1galt1, Lpin1, Nrf1, Wwp1, Tbkbp1, Tmem230, Slc35e2, Tut7, Lrrfip1, Mecp2, Brwd3, Dntt, Arhgap11a, Plekha3, Homer1, Ccr5, Gmeb2, Naaladl2, Lzts3, Mapkapk2, Spg11, S100a13, Asah1, Ptgr3, Gaa,
Actr6, Ostf1, Airim, Map3k2, Nelfb, Rnf6, Slc22a23, Atp13a3, Rp2, Bnip3l, Haus2, Rcbtb2, Sting1, Mblac2, Gnptab, Gjb2, Krit1, Zfp800, Cdc42, Elovl6, Sema4c, Flii, Ppp3r1, Pnrc2, Vmp1,
Gm10226, Gm20604, Ptprc, Pttg1, Polr1b, Tfip11, Itgb1, Thbd, Flot2, Dcaf7

Targets supported by HITS-CLIP, Western Blot (1):
- Hspa5 (heat shock protein family A (Hsp70) member 5)

Targets supported by HITS-CLIP, qCLASH (53):
- Med26 (mediator complex subunit 26)
- Apaf1 (apoptotic peptidase activating factor 1)
- Prmt1 (protein arginine N-methyltransferase 1)
- St8sia4 (ST8 alpha-N-acetyl-neuraminide alpha-2,8-sialyltransferase 4)
- Apeh (acylpeptide hydrolase)
- Gigyf1 (GRB10 interacting GYF protein 1)
- Ints7 (integrator complex subunit 7)
- Eif4e2 (eukaryotic translation initiation factor 4E member 2)
- Nup214 (nucleoporin 214)
- Casp2 (caspase 2)
- Cltc (clathrin heavy chain)
- Msi2 (musashi RNA-binding protein 2)
- Larp4 (La ribonucleoprotein 4)
- Kpnb1 (karyopherin subunit beta 1)
- Ccdc71l (coiled-coil domain containing 71 like)
- Srpk1 (serine/arginine-rich protein specific kinase 1)
- Dhx38 (DEAH-box helicase 38)
- Kcnq5 (potassium voltage-gated channel, subfamily Q, member 5)
- Med13l (mediator complex subunit 13-like)
- Irak1 (interleukin-1 receptor-associated kinase 1)
- Lrp6 (low density lipoprotein receptor-related protein 6)
- Ap4b1 (adaptor-related protein complex AP-4, beta 1)
- 1700066M21Rik (RIKEN cDNA 1700066M21 gene)
- Nup210 (nucleoporin 210)
- Hapstr1 (HUWE1 associated protein modifying stress responses)
- Fastkd2 (FAST kinase domains 2)
- Mcur1 (mitochondrial calcium uniporter regulator 1)
- Kif5b (kinesin family member 5B)
- Gfpt1 (glutamine fructose-6-phosphate transaminase 1)
- Ogt (O-linked N-acetylglucosamine (GlcNAc) transferase (UDP-N-acetylglucosamine:polypeptide-N-acetylglucosaminyl transferase))
- Nf1 (neurofibromin 1)
- Trp53bp1 (transformation related protein 53 binding protein 1)
- Tcp1 (t-complex protein 1)
- Cyb5b (cytochrome b5 type B)
- Hdac2 (histone deacetylase 2)
- Gmip (Gem-interacting protein)
- 4833439L19Rik (RIKEN cDNA 4833439L19 gene)
- Dnajb12 (DnaJ heat shock protein family (Hsp40) member B12)
- Atp5po (ATP synthase peripheral stalk subunit OSCP)
- Tcerg1 (transcription elongation regulator 1 (CA150))
- Btg2 (BTG anti-proliferation factor 2)
- Atl3 (atlastin GTPase 3)
- Grk2 (G protein-coupled receptor kinase 2)
- Rad23b (RAD23 homolog B, nucleotide excision repair protein)
- Tpm3-rs7 (tropomyosin 3, related sequence 7)
- Nars1 (asparaginyl-tRNA synthetase 1)
- Sema7a (sema domain, immunoglobulin domain (Ig), and GPI membrane anchor, (semaphorin) 7A)
- Plekhj1 (pleckstrin homology domain containing J1)
- Nup155 (nucleoporin 155)
- Agps (alkylglycerone phosphate synthase)
- Pabpc1 (poly(A) binding protein, cytoplasmic 1)
- Hnrnpdl (heterogeneous nuclear ribonucleoprotein D-like)
- Suz12 (SUZ12 polycomb repressive complex 2 subunit)

Targets supported by Western Blot (1):
Uchl1

Targets supported by qCLASH (41):
- Ecd (ecdysoneless cell cycle regulator)
- Usp38 (ubiquitin specific peptidase 38)
- Mcph1 (microcephaly, primary autosomal recessive 1)
- Stil (Scl/Tal1 interrupting locus)
- Rfwd3 (ring finger and WD repeat domain 3)
- Hcn2 (hyperpolarization-activated, cyclic nucleotide-gated K+ 2)
- Creg1 (cellular repressor of E1A-stimulated genes 1)
- Sufu (SUFU negative regulator of hedgehog signaling)
- Vps72 (vacuolar protein sorting 72)
- mt-Nd6 (NADH dehydrogenase 6, mitochondrial)
- Cd48 (CD48 antigen)
- Ppp1cc (protein phosphatase 1 catalytic subunit gamma)
- Pten (phosphatase and tensin homolog)
- Tgds (TDP-glucose 4,6-dehydratase)
- Coa5 (cytochrome C oxidase assembly factor 5)
- Cd81 (CD81 antigen)
- Spen (spen family transcription repressor)
- Prkcb (protein kinase C, beta)
- Zmpste24 (zinc metallopeptidase, STE24)
- Prex1 (phosphatidylinositol-3,4,5-trisphosphate-dependent Rac exchange factor 1)
- Meaf6 (MYST/Esa1-associated factor 6)
- Rnf168 (ring finger protein 168)
- Carm1 (coactivator-associated arginine methyltransferase 1)
- Uqcrh (ubiquinol-cytochrome c reductase hinge protein)
- Ewsr1 (Ewing sarcoma breakpoint region 1)
- Snx13 (sorting nexin 13)
- Anp32b (acidic nuclear phosphoprotein 32 family member B)
- Ndufa12 (NADH:ubiquinone oxidoreductase subunit A12)
- Sh3bgrl3 (SH3 domain binding glutamic acid-rich protein-like 3)
- Vps4b (vacuolar protein sorting 4B)
- Atp6v1b2 (ATPase, H+ transporting, lysosomal V1 subunit B2)
- Ppie (peptidylprolyl isomerase E (cyclophilin E))
- Helb (helicase (DNA) B)
- Pbx3 (pre B cell leukemia homeobox 3)
- Uba52rt (ubiquitin A-52 residue ribosomal protein fusion product 1, retrotransposed)
- Prickle2 (prickle planar cell polarity protein 2)
- Kbtbd7 (kelch repeat and BTB (POZ) domain containing 7)
- Emc2 (ER membrane protein complex subunit 2)
- Ost4 (oligosaccharyltransferase complex subunit 4 (non-catalytic))
- Amd1 (S-adenosylmethionine decarboxylase 1)
- Tars1 (threonyl-tRNA synthetase 1)
